Organism: Homo sapiens
Source: Harmonizome dataset ESCAPE Omics Signatures of Genes and Proteins for Stem Cells
Set type: PubMedID
Association: gene-PubMedID associations by PubMedID of publication reporting gene signature
Measurement: association by data aggregation

Genes (70):
- INTS9 (integrator complex subunit 9)
- MTA2 (metastasis associated 1 family member 2)
- GNL2 (G protein nucleolar 2)
- KLF4 (KLF transcription factor 4)
- DLGAP5 (DLG associated protein 5)
- RFC4 (replication factor C subunit 4)
- GTF2H3 (general transcription factor IIH subunit 3)
- LYAR (Ly1 antibody reactive)
- KPNB1 (karyopherin subunit beta 1)
- ESRRB (estrogen related receptor beta)
- EP300 (EP300 lysine acetyltransferase)
- SMARCD1 (SWI/SNF related BAF chromatin remodeling complex subunit D1)
- EXOSC10 (exosome component 10)
- GATAD2B (GATA zinc finger domain containing 2B)
- SSRP1 (structure specific recognition protein 1)
- MRE11 (MRE11 double strand break repair nuclease)
- TEX10 (testis expressed 10)
- PAK1IP1 (PAK1 interacting protein 1)
- AHCYL1 (adenosylhomocysteinase like 1)
- RANGRF (RAN guanine nucleotide release factor)
- DMRT1 (doublesex and mab-3 related transcription factor 1)
- MACROH2A1 (macroH2A.1 histone)
- SMARCB1 (SWI/SNF related BAF chromatin remodeling complex subunit B1)
- PRKDC (protein kinase, DNA-activated, catalytic subunit)
- RFC1 (replication factor C subunit 1)
- USP9X (ubiquitin specific peptidase 9 X-linked)
- DDX54 (DEAD-box helicase 54)
- IGF2BP1 (insulin like growth factor 2 mRNA binding protein 1)
- XRCC5 (X-ray repair cross complementing 5)
- ATXN2 (ataxin 2)
- SMARCD2 (SWI/SNF related BAF chromatin remodeling complex subunit D2)
- LIG3 (DNA ligase 3)
- EPRS1 (glutamyl-prolyl-tRNA synthetase 1)
- XPO4 (exportin 4)
- EXOSC7 (exosome component 7)
- ZNF655 (zinc finger protein 655)
- RPA1 (replication protein A1)
- POLB (DNA polymerase beta)
- RPA2 (replication protein A2)
- H1-1 (H1.1 linker histone, cluster member)
- NANOG (Nanog homeobox)
- POU5F1 (POU class 5 homeobox 1)
- EIF6 (eukaryotic translation initiation factor 6)
- RBBP7 (RB binding protein 7, chromatin remodeling factor)
- RPA3 (replication protein A3)
- SSBP1 (single stranded DNA binding protein 1)
- RANBP2 (RAN binding protein 2)
- SMARCA5 (SNF2 related chromatin remodeling ATPase 5)
- RBPJ (recombination signal binding protein for immunoglobulin kappa J region)
- NCBP3 (nuclear cap binding subunit 3)
- CHD4 (chromodomain helicase DNA binding protein 4)
- WDR18 (WD repeat domain 18)
- XRCC1 (X-ray repair cross complementing 1)
- NOL9 (nucleolar protein 9)
- GNPNAT1 (glucosamine-phosphate N-acetyltransferase 1)
- EIF4ENIF1 (eukaryotic translation initiation factor 4E nuclear import factor 1)
- RANGAP1 (Ran GTPase activating protein 1)
- SALL1 (spalt like transcription factor 1)
- PARP2 (poly(ADP-ribose) polymerase 2)
- TOP2A (DNA topoisomerase II alpha)
- RCC1 (regulator of chromosome condensation 1)
- ZC3H8 (zinc finger CCCH-type containing 8)
- MTA1 (metastasis associated 1)
- UPF3B (UPF3B regulator of nonsense mediated mRNA decay)
- TDP1 (tyrosyl-DNA phosphodiesterase 1)
- INTS8 (integrator complex subunit 8)
- SALL4 (spalt like transcription factor 4)
- NCBP2 (nuclear cap binding protein subunit 2)
- XPO1 (exportin 1)
- DARS1 (aspartyl-tRNA synthetase 1)

Gene set: Protein_SOX2_22334693
Study: PMID:22334693
